greater sac
Mus musculus, Alliance of Genome Resources curated wild-type expression

Identifier: EMAPA:16885
Parent terms: part of peritoneal component
Child terms with annotated genes: greater sac cavity (1); greater sac mesothelium (11)
Aspect: anatomical structure

Genes expressed here (1):
- Angptl1 (angiopoietin-like 1): (TS23, RNA in situ) PMID:21267068

Further genes annotated to more specific terms (12):
- Capn6 (calpain 6)
- Fap (fibroblast activation protein)
- Fbln2 (fibulin 2)
- Fmo2 (flavin containing monooxygenase 2)
- Fmod (fibromodulin)
- Muc16 (mucin 16)
- Sema3c (sema domain, immunoglobulin domain (Ig), short basic domain, secreted, (semaphorin) 3C)
- Sned1 (sushi, nidogen and EGF-like domains 1)
- Stmn2 (stathmin-like 2)
- Tgm2 (transglutaminase 2, C polypeptide)
- Upk1b (uroplakin 1B)
- Wt1 (WT1 transcription factor)
